# maintenance of centrosome location

Organism: Homo sapiens
Source: miEAA, miRPathDB GO Biological process mature

microRNAs (2):
- hsa-miR-192-5p
- hsa-miR-215-5p
